GOLM2 (Homo sapiens): relations recorded in curated interaction databases

GOLM2 interacts with APEX1 (BioGRID) [PMID 28986522]; APP (BioGRID) [PMID 21832049]; B3GNT7 (BioGRID) [PMID 32296183]; C3orf52 (BioGRID) [PMID 32296183]; CANX (BioGRID) [PMID 35271311]; CHRNA4 (BioGRID) [PMID 33961781]; EIF2B2 (BioGRID) [PMID 33961781]; ELAVL1 (BioGRID) [PMID 19322201]; EMD (BioGRID) [PMID 32296183]; FBXO2 (BioGRID) [PMID 33961781]; GOLPH3 (BioGRID) [PMID 34473204]; GOLPH3L (BioGRID) [PMID 34473204]; GOPC (BioGRID) [PMID 33961781]; GRAMD2B (IntAct/BioGRID) [PMID 26186194, 28514442, 33961781]; GSK3B (IntAct/BioGRID) [PMID 30824926]; HNF1A (BIND) [PMID 14988562]; HNRNPL (BioGRID) [PMID 28611215]; IGHM (BioGRID) [PMID 33961781]; KDM3A (BioGRID) [PMID 33961781]; LRP10 (BioGRID) [PMID 32296183]; NXPE3 (BioGRID) [PMID 32296183]; PDIA6 (IntAct/BioGRID) [PMID 30021884]; PTPN1 (IntAct/BioGRID) [PMID 27880917]; PTPN2 (IntAct/BioGRID) [PMID 27880917]; RNASE12 (BioGRID) [PMID 32296183].
GOLM2 interacts with RNF4 (BioGRID) [PMID 29180619]; SAAL1 (BioGRID) [PMID 33961781]; SOD3 (BioGRID) [PMID 32296183]; SPPL2B (IntAct/BioGRID) [PMID 28514442]; STX1A (BioGRID) [PMID 32296183]; STX6 (BioGRID) [PMID 32296183]; SYNC (IntAct/BioGRID) [PMID 28514442, 33961781]; TGOLN2 (BioGRID) [PMID 35696571]; TMED10 (BioGRID) [PMID 35271311]; TMEM201 (BioGRID) [PMID 32296183]; TMEM42 (BioGRID) [PMID 32296183]; TRAF3IP3 (BioGRID) [PMID 32296183]; TRIM25 (BioGRID) [PMID 29117863]; USP1 (BioGRID) [PMID 36352191]; VDR (BIND/BioGRID) [PMID 15604093]; ZRANB1 (BioGRID) [PMID 35944360].